# CMPK1

Organism: Homo sapiens
Source: Harmonizome dataset Pathway Commons Protein-Protein Interactions
Set type: interacting protein
Association: protein-protein associations from low-throughput or high-throughput protein-protein interaction data
Measurement: association by data aggregation

cytidine monophosphate (UMP-CMP) kinase 1, cytosolic. This gene encodes one of the enzymes required for cellular nucleic acid biosynthesis. This enzyme catalyzes the transfer of a phosphate group from ATP to CMP, UMP, or dCMP, to form the corresponding diphosphate nucleotide. Alternate splicing results in both coding and non-coding transcript variants. [provided by RefSeq, Feb 2012] (NCBI Entrez Gene Database, 51727)

Genes (10):
- ATG5 (autophagy related 5)
- BACE1 (beta-secretase 1)
- EIF1B (eukaryotic translation initiation factor 1B)
- EIF6 (eukaryotic translation initiation factor 6)
- ELAVL1 (ELAV like RNA binding protein 1)
- MCC (MCC regulator of Wnt signaling pathway)
- PRKAB1 (protein kinase AMP-activated non-catalytic subunit beta 1)
- TNIK (TRAF2 and NCK interacting kinase)
- UBC (ubiquitin C)
- YWHAZ (tyrosine 3-monooxygenase/tryptophan 5-monooxygenase activation protein zeta)

Link: http://www.ncbi.nlm.nih.gov/gene/51727
